Set: HS281T BREAST
Species: Homo sapiens
Database: Enrichr library Cancer Cell Line Encyclopedia
Set type: genes highly expressed in a cancer cell line relative to other lines
Resource: https://portals.broadinstitute.org/ccle/home

Genes (109):
AK5, DCN, KRTAP4-12, BGN, KRTAP1-1, CHRM2, CTSK, TNFSF4, IRAG1, FAP, SCN9A, P4HA3, ARSB, SPON2, POSTN, HSPB6, TRPC6, SEMA7A, MRGPRF, ITGBL1, ADAMTSL1, LOC255480, ACAN, LMO7, CREB3L1,
FBLN5, BMPER, SLC8A1, ABI3BP, KIF26B, SGIP1, ENPP1, FGF1, OLFML2B, CDK15, MBNL1-AS1, PTPRB, EDIL3, KIAA1549L, DCLK2, CNTN3, SCUBE3, NTF3, PRKG1, OSR1, SMIM43, NEGR1, KCNK2, CCIN, ADAMTS2,
PRRX1, HSPB7, LRP1, RCN3, VAT1L, HAPLN1, PSG4, SULF1, PDGFRB, RGS4, NRXN3, LOC729420, TNS1, SH3PXD2A, NEFM, CLDN11, HTR1F, CXCL12, GREM1, SYNPO2, PAMR1, KRTAP1-5, MAP3K7CL, B3GALT2, CPXM2,
COX7A1, LMOD1, HAS2, TMEM119, ADGRG7, LOC152742, ASPN, CD248, IGFBP5, CALHM5, DSEL, ERMN, EMILIN1, GRIA3, RGMB, MXRA8, COL6A6, COL10A1, FGF5, TBX5, EPG5, NLRP10, SGCD, PLD5, NTM,
PDCD1LG2, DOK5, OXTR, KRT34, SSTR1, OPCML, CCDC80, CARMN, LOC100507165
